Gene set: Intercellular cholesterol esterification disease
Species: Homo sapiens
Database: Enrichr library Rare Diseases AutoRIF Gene Lists
Set type: genes associated with a disease
Resource: https://amp.pharm.mssm.edu/geneshot/

Genes (18):
- APOA1 (apolipoprotein A1)
- APOE (apolipoprotein E)
- OLR1 (oxidized low density lipoprotein receptor 1)
- CXCL10 (C-X-C motif chemokine ligand 10)
- CD36 (CD36 molecule (CD36 blood group))
- ICAM1 (intercellular adhesion molecule 1)
- CXCR4 (C-X-C motif chemokine receptor 4)
- NFKBIA (NFKB inhibitor alpha)
- CAD (carbamoyl-phosphate synthetase 2, aspartate transcarbamylase, and dihydroorotase)
- NOS2 (nitric oxide synthase 2)
- CCL17 (C-C motif chemokine ligand 17)
- LOX (lysyl oxidase)
- APOB (apolipoprotein B)
- CXCL2 (C-X-C motif chemokine ligand 2)
- LPA (lipoprotein(a))
- ABCA1 (ATP binding cassette subfamily A member 1)
- TNF (tumor necrosis factor)
- FER (FER tyrosine kinase)
